# regulation of mitotic cell cycle phase transition

Organism: Mus musculus
Source: Gene Ontology annotations
Aspect: biological process
Further genes annotated only to more specific terms: 330
Evidence codes: IBA biological aspect of ancestor; IDA direct assay; IEA electronic annotation; IMP mutant phenotype; ISO sequence orthology; ISS sequence or structural similarity

Any process that modulates the frequency, rate or extent of mitotic cell cycle phase transition.

Genes annotated directly (6):
- Ubd (ubiquitin D): involved in, ISS; IEA; ISO
- Mad1l1 (MAD1 mitotic arrest deficient 1-like 1): acts upstream of or within, IDA PMID:11313860 | involved in, IEA
- Nek11 (NIMA (never in mitosis gene a)-related expressed kinase 11): involved in, IBA; IEA; ISO
- Cdkn1b (cyclin dependent kinase inhibitor 1B): involved in, IEA
- Atad5 (ATPase family, AAA domain containing 5): acts upstream of or within, IMP PMID:25404367
- Tfap4 (transcription factor AP4): involved in, ISO

Genes annotated directly: involved in, IEA; ISO (4):
Xpc, Ercc3, Ercc2, Ddb1

Identifier: GO:1901990
Synonyms: mitotic cell cycle control
Parent terms: is a regulation of mitotic cell cycle; is a regulation of cell cycle phase transition
Regulates: regulates mitotic cell cycle phase transition
Child terms with annotated genes: regulation of exit from mitosis (15); regulation of G2/M transition of mitotic cell cycle (109); regulation of mitotic metaphase/anaphase transition (90); negative regulation of mitotic cell cycle phase transition (168); positive regulation of mitotic cell cycle phase transition (101); regulation of G1/S transition of mitotic cell cycle (162)
